# DNA clamp unloader activity

Organism: Bos taurus
Source: Gene Ontology annotations
Aspect: molecular function
Evidence codes: IBA biological aspect of ancestor; IEA electronic annotation

Facilitating the opening of the ring structure of the PCNA complex, or any of the related sliding clamp complexes, and their removal from the DNA duplex, driven by ATP hydrolysis.

Genes annotated directly (2):
- ATAD5 (ATPase family AAA domain containing 5): enables, IBA; IEA
- RFC1 (replication factor C subunit 1): enables, IBA; IEA

Identifier: GO:0061860
Synonyms: DNA clamp unloading activity
Parent terms: is a ATP-dependent activity, acting on DNA
